Kinase: PIK3CA (phosphatidylinositol-4,5-bisphosphate 3-kinase catalytic subunit alpha)
Species: Homo sapiens
Database: KEA3, prePPI library
Content: binding partners predicted by PrePPI

Interacting proteins (737):
ABCG1, ABI1, ABI2, ABL2, ACACB, ACADM, ACADVL, ACAP2, ACOX1, ACOX3, ACSL1, ACSL5, ACTL6A, ACVR1, ACVR1C, ACVR2A, ADAM10, ADAM17, ADAP1, ADIPOQ, ADIPOR1, ADIPOR2, ADNP, ADPGK, AGGF1,
AGK, AGL, AGPAT5, AIMP1, AKAP11, AKT1, AKT2, AKT3, AKTIP, ALG13, ALMS1, AMBP, ANGPT1, ANKRD11, APBA1, APBA2, APBB2, APC, API5, APLP1, APLP2, APOA1, APP, APPL1, AR,
ARFIP1, ARHGEF1, ARID5B, ARIH2, ARNT, ATG5, ATM, ATP5IF1, ATR, ATRN, ATXN2, ATXN3, AURKA, AZI2, B3GLCT, B3GNT2, B4GALNT1, B4GALT1, BAG1, BAG3, BAG4, BBS2, BCL10, BCL2, BCLAF1,
BECN1, BEX1, BEX2, BFAR, BIRC2, BIRC6, BIRC7, BLTP1, BLZF1, BMPR2, BNIP2, BNIP3L, BRAF, BRAP, BRCA2, BRMS1L, C1QTNF2, CA8, CAB39, CAB39L, CAMK2D, CAND1, CAPN7, CAPRIN2, CASP3,
CASP8AP2, CBL, CBLB, CBLC, CCNL1, CD28, CD40, CD74, CD81, CDC27, CDC34, CDC73, CDK11B, CDK17, CDK8, CDKN1B, CDKN2AIP, CDS2, CEP162, CERT1, CFLAR, CGRRF1, CHD7, CHRM1, CIDEA,
CISH, CLK4, CLTC, COG2, COG3, CPT1A, CPT1B, CPT2, CREB1, CREM, CRK, CRKL, CSGALNACT2, CSNK1A1, CSNK1G3, CSNK2A1, CTNNB1, CUL2, CUL3, CUL5, CXCL8, DAB2, DAG1, DCTN4, DDX42,
DDX5, DECR1, DFFA, DGKD, DGKE, DGKK, DGKZ, DHCR7, DLAT, DNAJB2, DNAJB6, DNAJC2, DPM1, DPY30, DRD2, DRD3, DYRK1A, DYRK2, EBAG9, ECD, EDN1, EDN3, EFNB2, EGFR, EIF2AK1,
EIF2AK3, ENOX2, EP300, EPB41L5, EPC1, EPS15, ERBB3, ERCC5, ESR1, ETFDH, ETNK1, EXOC4, EXT1, F10, F3, F7, FAF2, FAR1, FASLG, FBP2, FCHO2, FEN1, FER, FIG4, FLVCR1,
FNTA, FPGT, FRS2, FTL, FUT8, FXR1, FYN, G2E3, GAB2, GABARAPL2, GABRB1, GALNT1, GALNT12, GALNT7, GBE1, GCK, GDF5, GFPT1, GHR, GIT1, GIT2, GLYR1, GNAI3, GNAQ, GNB1,
GPAM, GPAT4, GPCPD1, GPD2, GPLD1, GRB10, GRB2, GRIN2B, GRK3, GRM5, GSK3B, GSN, GXYLT1, GYG1, HACL1, HADHA, HADHB, HBEGF, HCK, HDAC1, HGS, HIF1A, HIPK1, HIPK2, HIPK3,
HK2, HMGB2, HNF4A, HOMER1, HOXA5, HRAS, HRH1, HSD17B4, HSF1, HSP90AA1, HSP90B1, HSPA5, HTR1E, HTRA2, HYCC2, ICMT, IGF1, IGF1R, IGF2, IGFBP7, IKBKB, IKZF1, IL13RA2, IL24, IL26,
IL3, IL6ST, ILK, IMPA1, ING3, ING4, ING5, INPPL1, INS, INSR, IP6K1, IP6K2, IP6K3, IRS1, IRS2, IRS4, ITCH, ITIH1, ITSN1, JAK1, JAK2, JMY, KALRN, KAT2A, KBTBD2,
KIT, KLHL20, KLHL24, KRAS, KRIT1, LCK, LEMD3, LHCGR, LIG4, LIN7C, LINGO1, LPCAT3, LPGAT1, LPIN1, LYN, MAEA, MAGT1, MALT1, MAN1A2, MAN2A1, MAN2A2, MAP2K1, MAP2K5, MAP3K2, MAP3K7,
MAP4K3, MAP4K5, MAPK1, MAPK8, MAT2B, MBOAT2, MED13, MEF2C, MGAT2, MGAT4A, MIER1, MNAT1, MORC3, MORF4L1, MORF4L2, MPPE1, MRAS, MSH6, MTMR6, MTOR, MYD88, MYLIP, NBN, NCK1, NCK2,
NCOA3, NDC80, NDRG3, NDUFS4, NEDD9, NEK7, NEMF, NF2, NFKB1, NIPBL, NKIRAS1, NOL8, NOTCH1, NOTCH2, NPR3, NR1H2, NR1H3, NR4A2, NRAS, NRBF2, NTRK1, NUDT4, OCRL, OGA, OGT,
OPA1, OSBPL8, OSBPL9, OTUB1, OTUD6B, OTULIN, OXSR1, P2RY12, PAFAH1B1, PAK2, PAN2, PAN3, PCBP1, PCNA, PCNX1, PCYT1A, PDCD10, PDE3A, PDE7A, PDGFB, PDGFRB, PDK1, PDK4, PDPK1, PEX13,
PEX2, PGAP1, PGAP2, PGM2L1, PGM3, PHIP, PHKA1, PHKA2, PHKB, PHKG2, PI4K2A, PI4KA, PI4KAP1, PI4KAP2, PI4KB, PICK1, PIGA, PIGB, PIGG, PIGH, PIGK, PIGM, PIGN, PIGS, PIGT,
PIGV, PIGX, PIK3C2A, PIK3C2B, PIK3C2G, PIK3C3, PIK3CA, PIK3CB, PIK3CD, PIK3CG, PIK3R1, PIK3R2, PIK3R3, PIK3R4, PIKFYVE, PIP4K2A, PIP4K2B, PIP4K2C, PIP5K1A, PIP5K1B, PIP5K1C, PITPNM3, PKN2, PLAA, PLAG1,
PLCB1, PLCB2, PLCE1, PLCG1, PLCG2, PLD1, PLEK, PLEKHA1, PLEKHF2, PLPP1, PLPPR4, PNPLA8, PPARA, PPARD, PPARG, PPARGC1A, PPIP5K2, PPM1A, PPP1CB, PPP1CC, PPP1R12A, PPP1R2, PPP1R2B, PPP1R2P1, PPP2CA,
PPP4R3B, PRKAA1, PRKAA2, PRKAB1, PRKAB2, PRKACB, PRKAG2, PRKCD, PRKCE, PRKCH, PRKCI, PRKCQ, PRKRA, PRP4K, PSEN1, PSMC3IP, PSME2, PSME3, PTCH1, PTDSS1, PTEN, PTGES3, PTK2, PTK2B, PTPN11,
PXK, RAB18, RAB1A, RAB22A, RAB5A, RAB8B, RAD17, RAF1, RALGAPB, RAP1A, RAP1B, RAPGEF2, RAPGEF6, RARA, RASA1, RASA2, RASD2, RASGRP3, RB1, RB1CC1, RBM22, RBM27, RBM5, RBPJ, RCAN3,
RDX, RERG, RFC4, RHOA, RICTOR, RIOK3, RIPK1, RLIM, RNF11, RNF146, RNF6, RNF7, ROCK1, ROCK2, RORA, RPS20, RPS6KB1, RPS6KB2, RXRA, RYK, SACM1L, SAMD8, SCYL2, SECISBP2L, SELENOI,
SENP1, SENP2, SERBP1, SERINC1, SERP1, SET, SFN, SFRP4, SGK1, SGK3, SGMS1, SGPL1, SH3GLB1, SH3KBP1, SH3RF1, SHC1, SIN3A, SIRT1, SLC25A20, SLC35A3, SLC35D1, SLK, SMAD2, SMAD3, SMAD4,
SMG1, SMNDC1, SMO, SNIP1, SNRK, SNX2, SNX27, SNX4, SNX6, SOAT1, SOCS1, SOCS2, SOCS3, SOCS4, SOCS5, SOCS6, SOCS7, SOD1, SON, SORBS1, SOS1, SOS2, SPAG5, SPOPL, SPRED2,
SPTBN1, SPTBN4, SPTLC2, SQSTM1, SREK1, SRPK2, SS18, STAMBP, STAT1, STAT2, STAT3, STAT5A, STAT5B, STK11, STK3, STK38, STK38L, STK4, STMN4, STRADA, STRADB, STT3B, SUMO1, SUPT6H, SYK,
SYNJ2, TAB2, TAF1, TANK, TAOK1, TAOK3, TAX1BP1, TBCE, TBK1, TCF7L2, TEC, TEK, TFG, TGFB1, TGFBR1, THBS1, THRSP, TICAM1, TLK1, TLK2, TNFAIP8, TNFRSF1A, TNFSF11, TNFSF13, TNKS2,
TOP2A, TP53BP2, TRAF6, TRAK2, TRAPPC13, TRIM28, TRPM7, TSC2, TSG101, TSPAN14, U2SURP, UBC, UBE2B, UBE2C, UBE2D1, UBE2D2, UBE2D3, UBE2E1, UBE2E2, UBE2E3, UBE2G1, UBE2H, UBE2I, UBE2K, UBE2L3,
UBE2N, UBE2Q2, UBE2R2, UBE2V1, UBE2V2, UBE2W, UBLCP1, UBQLN1, UBQLN2, UBR2, UBR5, UBTD2, UBTF, UBXN2A, UBXN7, UEVLD, UFD1, UGGT1, UGP2, UHRF2, UMPS, USF1, USF3, USP1, USP12,
USP14, USP15, USP16, USP21, USP24, USP25, USP33, USP34, USP38, USP46, USP47, USP7, USP9X, VARS2, VAV3, VCPIP1, VEGFB, VHL, VPS28, VPS36, VPS54, VRK1, VTA1, WDR5, WDTC1,
XIAP, XRCC5, YES1, YTHDF3, YWHAB, YWHAE, YWHAG, YWHAH, YWHAQ, YWHAZ, ZAP70, ZFAND2B
